Organism: Homo sapiens
Source: Gene Ontology annotations
Aspect: molecular function
Evidence codes: IBA biological aspect of ancestor; IDA direct assay; IEA electronic annotation; IMP mutant phenotype; IPI physical interaction; ISS sequence or structural similarity; NAS non-traceable author statement

Genes annotated directly (34):
- ADGRB1 (adhesion G protein-coupled receptor B1): enables, ISS; IEA
- BPI (bactericidal permeability increasing protein): enables, IDA PMID:8409400; IBA
- BPIFA2 (BPI fold containing family A member 2): enables, IDA PMID:21833535; IBA
- BPIFC (BPI fold containing family C): enables, NAS PMID:12185532
- CAMP (cathelicidin antimicrobial peptide): enables, IBA
- CASP4 (caspase 4): enables, IDA PMID:25119034; IDA PMID:37993712
- CD14 (CD14 molecule): enables, IDA PMID:12594207; IBA
- CD6 (CD6 molecule): enables, IDA PMID:17601777
- DEFB106A (defensin beta 106A): enables, IDA PMID:24189797
- DEFB114 (defensin beta 114): enables, IDA PMID:23482568
- DEFB118 (defensin beta 118): enables, IDA PMID:33181266
- DEFB119 (defensin beta 119): enables, IDA PMID:24449502
- DEFB136 (defensin beta 136): enables, IDA PMID:34481960; IBA
- DMBT1 (deleted in malignant brain tumors 1): enables, IDA PMID:19189310
- DROSHA (drosha ribonuclease III): enables, IDA PMID:20180804
- F2 (coagulation factor II, thrombin): enables, IDA PMID:20421939
- GBP1 (guanylate binding protein 1): enables, IDA PMID:32510692; IDA PMID:32581219
- H2BC11 (H2B clustered histone 11): enables, IDA PMID:11859126
- HMGB1 (high mobility group box 1): enables, IDA PMID:21660935
- HSPD1 (heat shock protein family D (Hsp60) member 1): enables, IDA PMID:17164250; IEA
- LBP: enables, IDA PMID:12594207; IMP PMID:24120359; IBA; IEA; 1 more
- LTF (lactotransferrin): enables, IMP PMID:15155221; IDA PMID:9596699
- NINJ1 (ninjurin 1): enables, IDA PMID:26677008
- NLRP6 (NLR family pyrin domain containing 6): enables, IDA PMID:31932628
- NR4A1 (nuclear receptor subfamily 4 group A member 1): enables, ISS; IEA
- P2RX7 (purinergic receptor P2X 7): enables, ISS; IEA
- RNASE3 (ribonuclease A family member 3): enables, IDA PMID:23992292
- RNASE7 (ribonuclease A family member 7): enables, IDA PMID:20180804
- SCARB1 (scavenger receptor class B member 1): enables, IDA PMID:12651854
- SELP (selectin P): enables, IMP PMID:16514062
- TLR2 (toll like receptor 2): enables, IDA PMID:11274165
- TLR4 (toll like receptor 4): enables, NAS PMID:10835634; IMP PMID:16514062; IBA
- TRIL (TLR4 interactor with leucine rich repeats): enables, IDA PMID:19710467; IBA
- ZRANB2 (zinc finger RANBP2-type containing 2): enables, IBA

Genes annotated directly: enables, IEA (6):
LY96, PSMA1, PSMB4, PTAFR, SPON2, TREM2

Shown not to apply (1):
- RNASE2 (ribonuclease A family member 2): enables, IMP PMID:23992292

Complexes and other annotated entities (1):
- LY96-TLR4 toll-like receptor complex: enables, IPI PMID:19252480

GO term: lipopolysaccharide binding
Binding to a lipopolysaccharide.
Identifier: GO:0001530
Synonyms: LPS binding
Parent terms: is a lipid binding; is a carbohydrate derivative binding
